GO term: negative regulation of type II interferon production
Species: Canis lupus familiaris
Database: Gene Ontology annotations
Description: Any process that stops, prevents, or reduces the frequency, rate, or extent of interferon-gamma production. Interferon-gamma is also known as type II interferon.
Identifier: GO:0032689
Synonyms: down regulation of interferon-gamma production; down-regulation of interferon-gamma production; downregulation of interferon-gamma production; negative regulation of interferon-gamma production
Parent terms: is a negative regulation of cytokine production; is a regulation of type II interferon production
Regulates: negatively regulates type II interferon production
Aspect: biological process
Evidence codes: IBA biological aspect of ancestor; IEA electronic annotation

Genes annotated directly (1):
- LGALS9 (galectin 9): involved in, IBA; IEA

Genes annotated directly: involved in, IEA (11):
FOXP3, GAS6, HAVCR2, HMGB1, IL36RN, NR1H4, PRNP, RARA, SLAMF1, TLR4, VSIR
